GO term: N-terminal peptidyl-glycine methylation
Species: Rattus norvegicus
Database: Gene Ontology annotations
Description: The methylation of the N-terminal glycine of proteins to form the derivative N-methylglycine.
Identifier: GO:0018013
Parent terms: is a N-terminal protein amino acid methylation; is a peptidyl-glycine modification
Aspect: biological process
Evidence codes: ISS sequence or structural similarity

Genes annotated directly (1):
- Ntmt1 (N-terminal Xaa-Pro-Lys N-methyltransferase 1): involved in, ISS
